Organism: Homo sapiens
Source: miEAA, GO Annotations indirect mature

microRNAs (52):
hsa-let-7e-5p hsa-miR-1273h-5p hsa-miR-1285-3p hsa-miR-149-3p hsa-miR-155-5p hsa-miR-1827 hsa-miR-1910-3p hsa-miR-196a-3p hsa-miR-2467-3p hsa-miR-30b-3p hsa-miR-3120-5p hsa-miR-3160-3p hsa-miR-3187-5p hsa-miR-3192-5p hsa-miR-346 hsa-miR-3612 hsa-miR-3664-5p hsa-miR-3689a-3p hsa-miR-3689b-3p hsa-miR-3689c hsa-miR-377-5p hsa-miR-4257 hsa-miR-4487 hsa-miR-455-3p hsa-miR-4728-5p
hsa-miR-490-3p hsa-miR-508-5p hsa-miR-5189-5p hsa-miR-558 hsa-miR-6086 hsa-miR-612 hsa-miR-6128 hsa-miR-6499-3p hsa-miR-650 hsa-miR-6506-3p hsa-miR-6511a-5p hsa-miR-6512-3p hsa-miR-6516-5p hsa-miR-661 hsa-miR-6720-5p hsa-miR-6779-5p hsa-miR-6780a-5p hsa-miR-6785-5p hsa-miR-6799-5p hsa-miR-6849-3p hsa-miR-6860 hsa-miR-6883-5p hsa-miR-6888-3p hsa-miR-7106-5p hsa-miR-766-3p
hsa-miR-7851-3p hsa-miR-939-3p

microRNA set: negative regulation of establishment of protein localization to telomere (GO:1904850)
